Deccanometrus bengalensis: curated Gene Ontology annotations
Source: UniProt-GOA
Evidence codes: EXP inferred from experiment; IDA direct assay

extracellular region (cellular component, GO:0005576)
- P0CC11 (Bengalin): located in, EXP PMID:19800909; located in, IDA PMID:19913524
